Set: hsa-miR-1294
Species: Homo sapiens
Database: Harmonizome dataset TargetScan Predicted Nonconserved microRNA Targets
Description: microRNA 1294. microRNAs (miRNAs) are short (20-24 nt) non-coding RNAs that are involved in post-transcriptional regulation of gene expression in multicellular organisms by affecting both the stability and translation of mRNAs. miRNAs are transcribed by RNA polymerase II as part of capped and polyadenylated primary transcripts (pri-miRNAs) that can be either protein-coding or non-coding. The primary transcript is cleaved by the Drosha ribonuclease III enzyme to produce an approximately 70-nt stem-loop precursor miRNA (pre-miRNA), which is further cleaved by the cytoplasmic Dicer ribonuclease to generate the mature miRNA and antisense miRNA star (miRNA*) products. The mature miRNA is incorporated into a RNA-induced silencing complex (RISC), which recognizes target mRNAs through imperfect base pairing with the miRNA and most commonly results in translational inhibition or destabilization of the target mRNA. The RefSeq represents the predicted microRNA stem-loop. [provided by RefSeq, Sep 2009] (NCBI Entrez Gene Database, 100302181)
Link: http://www.targetscan.org/cgi-bin/targetscan/vert_70/targetscan.cgi?mirg=hsa-miR-1294
Set type: microRNA
Association: target gene-microRNA associations predicted using nonconserved miRNA seed sequences
Measurement: association by computational motif search

Genes (339):
ZNF57, CRP, ROM1, ZNF714, CCT5, BRCC3, MAGEB1, SLC31A2, LRP2BP, ZNF33A, ZNF33B, ARHGEF10L, PMAIP1, ARG2, ZNF808, CTBP2, GBP6, SPOCK3, YIPF1, ZNF782, TMEM64, KRT20, C6orf132, RPUSD4, GDAP1,
IL1RAP, BLOC1S4, DPAGT1, NCR3LG1, BATF2, ALPK2, GABRB2, ZNF816, RAB40C, PLP1, GLB1, SART3, ZNF835, FLJ44635, MIP, PRKCA, BRAP, SGCG, TCL1B, ST7L, TMEM144, DIABLO, TMPRSS11B, EPS15L1, GTF2H1,
RASSF8, HSD17B11, PDE6A, BBOF1, NUP54, CDH10, SLC22A15, ADARB1, FCRLB, WDR5B, ZNF680, TVP23A, SLC39A4, RRM2, IARS1, ADAMTS8, LRP4, ABCA10, ADORA2B, RALGAPA2, ROBO1, SACK1A, ABCA1, ARRB2, RAB18,
MRM1, ZNF611, DMWD, ZNF483, RNASE9, H2AP, MAP7D2, FLOT1, ZNF763, SMPX, GPX7, SYT4, MS4A1, UNC93A, FZD10, TAAR5, DCDC2, ARHGAP36, SETX, UQCRQ, ALDH16A1, OAS2, SLITRK4, PPEF2, IFT22,
PUDP, IQGAP1, C19orf53, MAP3K7CL, ADD2, ACBD3, KCTD1, MLX, POLR3G, ADAMTSL4, POPDC2, GLO1, RASSF5, ADH5, URGCP, OC90, CD164, LIN54, C16orf82, TCF3, DHRSX, SHISAL1, WDR81, ZNF468, FAM20A,
HGF, ZNF701, DNAAF8, TRRAP, SERPINB11, LINC03122, NFE2L3, BCCIP, GTF2IRD2, WDR82, IPO11, ZNF761, GTF2IRD2B, LGR6, STKLD1, TP53, EDNRB, FAM222A, MAGEA12, PTPRG, FOXRED2, RPP30, ZNF737, GINS3, CDCA4,
SLC6A12, VPS9D1, BCL2L14, CPSF2, KLF17, EPHB3, KIAA0408, RALGAPB, HMG20B, FKBP4, TBC1D22B, SRSF1, LEFTY1, ACP1, MKI67, DOK3, MANEAL, PCGF2, MTCL3, IKZF4, CEMIP, USP10, SLC52A3, PIN4, THRB,
HDAC9, NR1D2, KCNK10, WASHC4, DDX52, ZNF649, ZNF213, ZNF516, ELMOD3, GART, GZF1, PTP4A2, NSF, CDIPT, GTF3C1, CEP97, DGAT1, MGST1, BOLL, HSPA12A, BRPF1, ADRB2, LY6G6C, ZNF419, MRPL44,
MAN2A2, ATXN7L1, SLC6A7, ZNF22-AS1, COMMD5, MIMS1, CORT, ATP5MF-PTCD1, FUT3, NPPA, UGT3A2, USP20, CENPS-CORT, ZKSCAN2, MCCD1, ABHD12B, LHX3, STC1, EI24, SLC35D4, TET2, PTCD1, CCDC9B, PBX2, NFKBIA,
DIDO1, DDX19B, RBM41, DDX19A, PSMA1, PLCB2, PNPLA5, ZCCHC24, MTCH2, SHISA9, TRIM40, PRPSAP2, ALG10B, ADRB1, TMEM233, HEY2, PLEKHG4B, TCTN3, FOXL2, CXCR6, GYG2, TRAPPC10, CTNNBIP1, ADAT1, PIP4K2C,
ZNF107, IPCEF1, UQCR11, CRYAA, C5orf63, SDAD1, FAM89B, MSL1, HOMER1, SNED1, GIMAP8, NWD1, TAF4B, TSEN34, ZFHX2, CREG2, ARMC8, TLE4, SIAH3, PADI1, MFSD6, UQCR10, SHFL, CSNK2A2, OGN,
CD44, TGFB3, AMACR, DORIP1, KATNAL2, ADAMTS1, NDFIP2, PON2, ZNF202, C17orf107, CLSTN2, ABCG2, BRWD1, TARP, MMS22L, RASA3, TATDN2, RPL23A, SLC35B4, EMB, KCNK15, WDR17, ZNF343, MYLK3, CLIC6,
ABRAXAS1, HIF3A, GTF2IRD1, RASAL1, CHST11, TECPR2, PRSS58, IRF2BP2, CCDC71L, SDHAF2, TIMM10B, TBC1D15, CENPN, ACTR1B, DPP3, FGF19, AMT, ALDH1L2, HNF4A, PBX3, OPTN, TP73, KYAT1, PBX1, TMEM263,
PLAA, FCN1, CCDC69, C15orf32, GIMAP4, CCDC186, NETO1, ZBTB1, CGREF1, PAK3, ECHDC1, ELK4, KLHL29, ROBO4
